# sensory perception of taste

Organism: Homo sapiens
Source: Harmonizome dataset GO Biological Process Annotations 2015
Set type: biological process

The series of events required for an organism to receive a gustatory stimulus, convert it to a molecular signal, and recognize and characterize the signal. Gustation involves the direct detection of chemical composition, usually through contact with chemoreceptor cells. This is a neurological process. (Gene Ontology, GO_0050909)

Genes (31):
- TAS2R60 (taste 2 receptor member 60)
- P2RX3 (purinergic receptor P2X 3)
- SCNN1G (sodium channel epithelial 1 subunit gamma)
- TAS2R5 (taste 2 receptor member 5)
- ITPR3 (inositol 1,4,5-trisphosphate receptor type 3)
- ASIC1 (acid sensing ion channel subunit 1)
- PLCB2 (phospholipase C beta 2)
- GNAT3 (G protein subunit alpha transducin 3)
- CALHM1 (calcium homeostasis modulator 1)
- SCNN1A (sodium channel epithelial 1 subunit alpha)
- P2RX2 (purinergic receptor P2X 2)
- TAS1R2 (taste 1 receptor member 2)
- LCN1 (lipocalin 1)
- SCNN1D (sodium channel epithelial 1 subunit delta)
- ASIC3 (acid sensing ion channel subunit 3)
- ASIC2 (acid sensing ion channel subunit 2)
- GNAT1 (G protein subunit alpha transducin 1)
- WNT10B (Wnt family member 10B)
- TAS2R20 (taste 2 receptor member 20)
- TAS2R4 (taste 2 receptor member 4)
- TRPM5 (transient receptor potential cation channel subfamily M member 5)
- GNG13 (G protein subunit gamma 13)
- GNB1 (G protein subunit beta 1)
- PKD1L3 (polycystin 1 like 3, transient receptor potential channel interacting)
- SCNN1B (sodium channel epithelial 1 subunit beta)
- REEP2 (receptor accessory protein 2)
- TAS1R1 (taste 1 receptor member 1)
- TAS1R3 (taste 1 receptor member 3)
- LEF1 (lymphoid enhancer binding factor 1)
- PKD2L1 (polycystin 2 like 1, transient receptor potential cation channel)
- TAS2R3 (taste 2 receptor member 3)

Link: http://amigo.geneontology.org/amigo/term/GO:0050909
